# chromatin looping

Organism: Arabidopsis thaliana
Source: Gene Ontology annotations
Aspect: biological process
Evidence codes: IEA electronic annotation

A chromatin organization process that starts with the loading of an extrusion motor (by an SMC family complex) onto the chromatin, followed by chromatin extrusion that stops at loop anchoring sites on the chromosome.

Genes annotated directly (1):
- EMB2773 (PHD finger family protein): involved in, IEA

Identifier: GO:0140588
Synonyms: chromatin loop assembly; DNA loop extrusion
Parent terms: is a chromatin organization
